Greenberg dysplasia
Homo sapiens, Rat Genome Database disease ontology annotations

An inherited metabolic disorder characterized by a defect in cholesterol biosynthesis resulting in fetal hydrops, severe shortening of all long bones with a moth-eaten radiographic appearance, platyspondyly, disorganization of chondroosseous calcification, and ectopic ossification centers that has material basis in homozygous or compound heterozygous mutation in LBR on chromosome 1q42.12.

Identifier: DOID:0111588
Synonyms: autosomal recessive lethal chondrodystrophy with congenital hydrops; GRBGD; Greenberg Skeletal Dysplasia; HEM Dysplasia; HEM skeletal dysplasia; hydropic chondrodystrophy and prenatally lethal type
Parent terms: is a autosomal recessive disease; is a calcinosis; is a osteochondrodysplasia; is a inherited metabolic disorder; is a Hydrops Fetalis
Evidence codes: IAGP association of genotype and phenotype

Genes annotated directly (1):
- LBR (lamin B receptor): IAGP from ClinVar; IAGP from OMIM; IAGP from ClinVar PMID:18382993; 6 more
